GO term: intracellularly ligand-gated monoatomic ion channel activity
Species: Rattus norvegicus
Database: Gene Ontology annotations
Description: Enables the transmembrane transfer of an ion by a channel that opens when a specific intracellular ligand has been bound by the channel complex or one of its constituent parts.
Identifier: GO:0005217
Synonyms: intracellular ligand-gated monoatomic ion channel activity
Parent terms: is a ligand-gated monoatomic ion channel activity
Child terms with annotated genes: intracellularly cyclic nucleotide-activated monoatomic cation channel activity (11); intracellularly gated calcium channel activity (14); intracellularly phosphatidylinositol-3,5-bisphosphate-gated monatomic cation channel activity (3); intracellularly ATP-gated ion channel activity (1)
Aspect: molecular function
Evidence codes: IEA electronic annotation; ISO sequence orthology

Genes annotated directly (1):
- Best2 (bestrophin 2): enables, IEA; ISO

Further genes annotated to more specific terms (26):
Trpv1 Hcn2 Cngb1 Trpa1 Cngb3 Bnip1 Hcn1 Mcoln3 Cnga4 Itpr3 Itpr1 Trpm2 Ryr2 Mcoln1 Aqp1 Cnga3 Cnga2 Cftr Cnga1 Tpcn2 Pex5l Ryr1 Ryr3 Itpr2 Tpcn1
Hcn4
